Set: PMC9399837-DataSheet 1.docx-1-AKT2 AKT2
Species: Homo sapiens
Database: Enrichr library Rummagene kinases
Study: PMC9399837
Set type: gene sets mined from supplementary tables of open-access papers
Resource: https://rummagene.com/

Genes (10):
- BRD3 (bromodomain containing 3)
- DNAJB1 (DnaJ heat shock protein family (Hsp40) member B1)
- ETV5 (ETS variant transcription factor 5)
- FUS (FUS DNA/RNA binding protein)
- MEAF6 (MYST/Esa1 associated factor 6)
- NCOA2 (nuclear receptor coactivator 2)
- NUTM1 (NUT midline carcinoma family member 1)
- PPARG (peroxisome proliferator activated receptor gamma)
- RSPO2 (R-spondin 2)
- THADA (THADA armadillo repeat containing)
